Maf (MAF bZIP transcription factor)
Mus musculus, DoRothEA

Confidence scale: A (highest, curated) to E (lowest, predicted from motifs or co-expression)

Confidence C, positive mode of regulation (38):
- Arhgap25 (Rho GTPase activating protein 25)
- Galm (galactose mutarotase)
- Il4ra (interleukin 4 receptor, alpha)
- Arl4c (ADP-ribosylation factor-like 4C)
- Sh3bp5 (SH3-domain binding protein 5 (BTK-associated))
- Dock10 (dedicator of cytokinesis 10)
- Sh3kbp1 (SH3-domain kinase binding protein 1)
- Tecr (trans-2,3-enoyl-CoA reductase)
- Lef1 (lymphoid enhancer binding factor 1)
- Cyth1 (cytohesin 1)
- Stab1 (stabilin 1)
- Smad3 (SMAD family member 3)
- Nol4l (nucleolar protein 4-like)
- Ripor1 (RHO family interacting cell polarization regulator 1)
- Itgb7 (integrin beta 7)
- Ltbp3 (latent transforming growth factor beta binding protein 3)
- Osbpl3 (oxysterol binding protein-like 3)
- Il2ra (interleukin 2 receptor, alpha chain)
- Brd4 (bromodomain containing 4)
- Sh3tc1 (SH3 domain and tetratricopeptide repeats 1)
- Foxk1 (forkhead box K1)
- Sfxn1 (sideroflexin 1)
- Pde4d (phosphodiesterase 4D, cAMP specific)
- Map3k12 (mitogen-activated protein kinase kinase kinase 12)
- Fam78a (family with sequence similarity 78, member A)
- Tbc1d14 (TBC1 domain family, member 14)
- Spon2 (spondin 2, extracellular matrix protein)
- Cyth4 (cytohesin 4)
- Rgs10 (regulator of G-protein signalling 10)
- Fgd3 (FYVE, RhoGEF and PH domain containing 3)
- Pstpip1 (proline-serine-threonine phosphatase-interacting protein 1)
- Gramd4 (GRAM domain containing 4)
- Lalba (lactalbumin, alpha)
- Frmd4b (FERM domain containing 4B)
- Il4 (interleukin 4)
- Arhgef3 (Rho guanine nucleotide exchange factor 3)
- Map3k14 (mitogen-activated protein kinase kinase kinase 14)
- Mmp13 (matrix metallopeptidase 13)
